RBM6 (Homo sapiens): relations recorded in MSigDB transcription factor motif sets

RBM6 has its expression controlled by AHR; ELK1; GTF3A; LEF1; MYB; SPI1; TFCP2.